# mir-196

Organism: Homo sapiens
Source: miEAA, miRBase Family precursor

microRNAs (3):
- hsa-mir-196b
- hsa-mir-196a-2
- hsa-mir-196a-1
